Organism: Caenorhabditis elegans
Source: WormBase anatomy annotations

Genes expressed here (14):
- hcp-3 (Histone H3-like centromeric protein hcp-3): uncertain, WBPaper00005281
- inx-3 (Innexin-3): WBPaper00005835
- mes-3 (Polycomb protein mes-3): WBPaper00005019
- mrg-1 (Mortality factor related protein 1): WBPaper00028985
- nhr-2 (Nuclear hormone receptor family member nhr-2): WBPaper00040986; WBPaper00002779
- nhr-23 (Nuclear hormone receptor family member nhr-23): uncertain, WBPaper00003081
- pal-1 (Homeobox protein pal-1): WBPaper00002573; WBPaper00004499 | uncertain, WBPaper00025032
- plp-1 (Transcriptional activator plp-1): WBPaper00032400
- scc-1 (Sister chromatid cohesion protein 1): WBPaper00005937
- sdz-33 (F-box associated domain-containing protein sdz-33): WBPaper00024645
- sdz-36 (SKN-1 Dependent Zygotic transcript): WBPaper00024645
- sdz-4 (F-box domain-containing protein): WBPaper00024645
- sun-1 (Sun domain-containing protein 1): WBPaper00006526
- unc-40 (Netrin receptor unc-40): WBPaper00002571

Genes expressed here: WBPaper00040986 (6):
- aptf-4 (Transcription factor aptf-4)
- egl-27 (Egg-laying defective protein 27;GATA-type domain-containing protein)
- F38C2.7 (C3H1-type domain-containing protein)
- hnd-1 (Hand transcription factor 1)
- hsp-3 (Heat shock 70 kDa protein C)
- ref-1 (Regulator of fusion ref-1)

Structure: Cpa
embryonic cell
Identifier: WBbt:0006281
Parent terms: is a embryonic cell
